HELLP syndrome
Xenopus tropicalis, Alliance of Genome Resources disease annotations

A severe pre-eclampsia characterized by hemolysis, elevated liver enzyme and low platelet count.

Identifier: DOID:13133
Synonyms: hemolysis, elevated liver enzymes, lowered platelets
Parent terms: is a severe pre-eclampsia; is a syndrome
Evidence codes: IEA electronic annotation

Associated genes (5):
- adamts13 (ADAM metallopeptidase with thrombospondin type 1 motif 13): marker via orthology, IEA based on ADAMTS13 (Hsa)
- cd40lg (CD40 ligand (TNF superfamily, member 5, hyper-IgM syndrome)): marker via orthology, IEA based on CD40LG (Hsa)
- erbb2 (erb-b2 receptor tyrosine kinase 2): marker via orthology, IEA based on ERBB2 (Hsa)
- fas (Fas cell surface death receptor): implicated via orthology, IEA based on FAS (Hsa) | marker via orthology, IEA based on Fas (Rno)
- faslg (Fas ligand): implicated via orthology, IEA based on FASLG (Hsa) | marker via orthology, IEA based on Faslg (Rno)
